# lipid antigen binding

Organism: Macaca mulatta
Source: Gene Ontology annotations
Aspect: molecular function
Evidence codes: IBA biological aspect of ancestor; IEA electronic annotation

Binding to a lipid antigen.

Genes annotated directly (2):
- CD1D (CD1d molecule): enables, IEA
- PSAP (prosaposin): enables, IBA

Further genes annotated to more specific terms (4):
CD1A CD1B CD1C CD1E

Identifier: GO:0030882
Parent terms: is a antigen binding; is a lipid binding
Child terms with annotated genes: endogenous lipid antigen binding (5); exogenous lipid antigen binding (5)
